# chemical compound accumulation: increased (polyphosphates)

Organism: Saccharomyces cerevisiae S288C
Source: Saccharomyces Genome Database phenotype annotations

Genes whose perturbation gives this phenotype (2):
- PHO80 (Pho80p): null, classical genetics PMID:18033801
- PHO85 (cyclin-dependent serine/threonine-protein kinase PHO85): null, classical genetics PMID:18033801

Parent terms: is a chemical compound accumulation: increased
